Organism: Mus musculus
Source: Alliance of Genome Resources curated wild-type expression
Aspect: anatomical structure

Genes expressed here (1):
- Cited1 (Cbp/p300-interacting transactivator with Glu/Asp-rich carboxy-terminal domain 1): (TS27, RNA in situ) PMID:17047318; (TS28, RNA in situ) PMID:17047318

Structure: paramedian raphe nucleus
Identifier: EMAPA:38150
Parent terms: part of pontine reticular formation
